Organism: Homo sapiens
Source: TFLink, small-scale evidence

Targets (3):
- GATA4 (GATA binding protein 4): inferred by curator [TRRUST]; PMID 16199874, 29087512
- ACTA2 (actin alpha 2, smooth muscle): inferred by curator [TRRUST]; PMID 29087512, 18239137
- GATA6 (GATA binding protein 6): inferred by curator [TRRUST]; PMID 16199874, 29087512

Transcription factor: HEY2 (hes related family bHLH transcription factor with YRPW motif 2)
